CHAF1B (chromatin assembly factor 1 subunit B)
Homo sapiens, GTRD 20.06

Method: at least one ChIP-seq meta-cluster of the factor in the promoter, -1000 to +100 bp from the transcription start site

Bound genes (1114):
AARS2 ABHD12 ABHD5 ABTB2 AC005394.1 AC007100.1 AC007384.1 AC008115.1 AC008734.2 AC008738.1 AC008738.3 AC009961.1 AC011445.2 AC015912.3 AC022182.1 AC022784.3 AC024267.6 AC027601.4 AC034102.3 AC040977.1 AC064807.3 AC068189.1 AC073314.1 AC079305.1 AC083843.2
AC084082.1 AC087392.5 AC087439.1 AC092068.1 AC092944.1 AC099524.1 AC100830.2 AC103591.3 AC110058.1 AC110285.5 AC114489.1 AC114956.3 AC116036.2 AC122688.2 AC126696.1 AC135178.4 AC137630.3 AC145207.2 AC145207.7 AC145285.3 AC211476.2 AC233992.3 AC245014.3 ACER3 ACSF3
ACTB ACTG1 ACTL8 ADAP2 ADAT2 ADNP AFF1 AFF3 AGBL5 AGBL5-AS1 AGK AGK-DT AKAP8 AKIRIN2 AKR1C3 AL034428.1 AL135818.1 AL136181.1 AL137060.3 AL137779.1 AL353708.3 AL360012.1 AL513211.1 ALDH1L2 ALOX12
AMACR AMD1 AMDHD2 ANGEL1 ANKMY1 ANKRD18B ANKRD19P ANKRD31 ANKRD33B ANO10 ANPEP ANTKMT ANXA9 AP000769.2 AP001412.1 AP003068.1 AP3B1 AP4E1 APOL2 APRT ARFIP2 ARHGAP22 ARHGAP4 ARHGDIA ARHGEF1
ARID1A ARID3A ARL14EP ARL6IP1 ARMCX5 ARMCX5-GPRASP2 ARRDC3 ARSG ASF1A ATF4 ATP5F1A ATXN2L B3GALT4 BACC1 BAG2 BAIAP2 BAIAP2-DT BAIAP3 BCAR3 BCAS4 BCL7A BCORL1 BEND3 BFAR BIN1
BIN3 BMF BMS1 BNIP3P11 BOLA1 BORCS5 BRWD1 BSG BTK BX284668.6 C11orf68 C11orf98 C15orf61 C1orf53 C2CD5 C5orf24 C6orf47 C6orf62 C8orf82 CA2 CALM1 CALM2 CAPS2 CARS2 CBFA2T3
CBX3P2 CCDC106 CCDC136 CCDC157 CCDC183 CCDC59 CCDC78 CCDC88A CCDC88B CCDC97 CCNT1 CCT4 CD244 CD68 CDC25C CDK12 CDK6 CDK6-AS1 CDKL3 CDKN1A CEBPA CEBPA-DT CENPH CENPU CEP104
CEP128 CEP131 CEP170B CEP57 CEP95 CFAP251 CFAP418 CFD CFL1 CFLAR CHD2 CHD9 CHEK1 CHMP2A CHRAC1 CHRNA3 CHTF8 CIRBP CIZ1 CNOT6 COMMD1 COPB1 COPS7B COTL1 COX20
COXFA4 COXFA4L3 CPNE8 CPSF1 CRLS1 CSKMT CSRNP2 CTNNB1 CUEDC1 CUL4A CUL7 CWC25 CXCR4 CYC1 CYP1B1 CYP2W1 DALRD3 DCPH1 DCUN1D2 DDIT3 DDIT4 DDIT4-AS1 DDX1 DDX11L10 DDX18
DDX5 DDX60L DEF6 DEGS1 DENND4B DFFB DGAT1 DGKD DHFR DHX33 DHX9 DIDO1 DIS3L2 DLEU2 DMAP1 DNAJB1 DNAJB14 DNAJB4 DOCK2 DOHH DPCD DPP8 DPP9 DPY19L4 DRAP1
DRG1 DRG2 DTWD1 DUS1L DUSP1 DUSP2 DUSP22 DUSP6 EDC4 EEF1A1 EEF1AKMT1 EEF1AKMT2 EEF2 EGR1 EIF1 EIF3D EIF4A2 EIF4G2 ELAC1 EMC1 ENPP3 ENSG00000111850 ENSG00000120709 ENSG00000156273 ENSG00000159216
ENSG00000169093 ENSG00000172014 ENSG00000180071 ENSG00000181222 ENSG00000186854 ENSG00000196295 ENSG00000196605 ENSG00000197943 ENSG00000202360 ENSG00000204709 ENSG00000204860 ENSG00000206145 ENSG00000215154 ENSG00000221990 ENSG00000223799 ENSG00000224032 ENSG00000224086 ENSG00000224157 ENSG00000225039 ENSG00000226803 ENSG00000229766 ENSG00000229947 ENSG00000230530 ENSG00000231424 ENSG00000233396
ENSG00000234233 ENSG00000235151 ENSG00000237753 ENSG00000240875 ENSG00000244513 ENSG00000244560 ENSG00000245322 ENSG00000245910 ENSG00000246560 ENSG00000248092 ENSG00000248334 ENSG00000248925 ENSG00000250115 ENSG00000250222 ENSG00000250770 ENSG00000253549 ENSG00000253603 ENSG00000253669 ENSG00000253981 ENSG00000255198 ENSG00000255432 ENSG00000255513 ENSG00000255518 ENSG00000255568 ENSG00000256950
ENSG00000257135 ENSG00000257237 ENSG00000257839 ENSG00000258017 ENSG00000258082 ENSG00000258101 ENSG00000258186 ENSG00000258539 ENSG00000259522 ENSG00000259709 ENSG00000260342 ENSG00000260678 ENSG00000262099 ENSG00000262879 ENSG00000263917 ENSG00000263934 ENSG00000264031 ENSG00000267001 ENSG00000267145 ENSG00000267699 ENSG00000267740 ENSG00000267751 ENSG00000267986 ENSG00000269646 ENSG00000269968
ENSG00000271040 ENSG00000271048 ENSG00000272273 ENSG00000272438 ENSG00000272679 ENSG00000272916 ENSG00000272933 ENSG00000273269 ENSG00000273345 ENSG00000273432 ENSG00000273674 ENSG00000273734 ENSG00000274154 ENSG00000274430 ENSG00000274760 ENSG00000276784 ENSG00000277602 ENSG00000278013 ENSG00000279229 ENSG00000279394 ENSG00000279886 ENSG00000280187 ENSG00000281010 ENSG00000283299 EOGT
EPC1 EPC1-AS1 EPS15 ERCC1 ERLIN2 ETV5 EWSR1 EXD3 F2RL3 FADD FAM107B FAM178B FAM227B FAM76B FASN FBXL4 FHL3 FLNA FLOT1 FLOT2 FOXJ3 FOXN2 FPGS FRA10AC1 FRG1
FRG1-DT FRMPD1 FSCN1 FTL FUS G2E3 GABARAP GADD45B GAK GAPDH GARS1 GAS5 GAS7 GATAD2A GBA1 GEMIN6 GEMIN8 GGNBP2 GNB2 GNPDA2 GOLGA7 GPAA1 GPN2 GRK6 GSDMD
GSK3B GSK3B-DT GSTA4 GSTCD GTF2A1 GTF2A1-AS1 GTF2A2 GTF2IRD1 GTF3C3 GTF3C6 GUSBP2 H1-10 H1-2 H1-5 H2AC11 H2AC13 H2AC21 H2AX H2AZ1 H2BC11 H2BC12 H2BC13 H2BC15 H2BC18 H2BC21
H2BC8 H3-3B H3C7 H4C1 H4C16 H4C3 H6PD HBS1L HEATR5A HEATR5A-DT HERPUD1 HIRA HMGB2 HNRNPAB HNRNPM HOOK3 HSH2D HSP90AB1 HSPA6 HTR5A IBA57 IBA57-DT ICAM1 ID2 ID2-AS1
IER3 IER5 IGHMBP2 IGLV6-57 IKZF1 IL10RB IL17C IMPDH2 INAFM1 ING1 INPP5E INTS12 INTS6 INTS6-AS1 IPO4 IQCH-AS1 IRF8 IRS2 ISG20 ITGB2 ITPR1 ITPR1-DT JADE1 JMJD8 JPT1
JPX JRK JSRP1 JUNB JUND KAT6A KATNBL1 KAZALD1 KAZALD1-DT KCNH1 KCNJ2 KCNJ2-AS1 KCNN2 KCNN3 KCTD6 KDM3B KDM4A KDM4B KIAA0319L KIF22 KIF3B KLF13 KLF6 KLF7 KLHL20
KMT2A KMT5B KNL1 KNTC1 KRABD2 KRABD5 KRT8P46 KXD1 LAMA5 LATS1 LIG1 LILRP2 LINC00240 LINC00886 LINC01126 LINC01623 LINC02029 LINC02218 LINC02642 LINC02846 LINC02863 LINC02980 LITAF LITATS1 LNPEP
LOC101928053 LOC101929270 LOC102723701 LOC105372705 LOC124900237 LOC124900243 LOC124900339 LOC124904154 LOC124904695 LOC124904890 LOC127814295 LOH12CR2 LRP12 LRP3 LRRC1 LRRC14 LRRC37A15P LRRC37A3 LRRC59 LRRC74B LRSAM1 LSM14A LTA4H LTBP3 MALAT1
MAML2 MAML3 MAP2 MAP3K8 MAP4K4 MARCHF6 MARCHF7 MAT2A MBD3L1 MBD6 MBP MCCC1 MCM8-AS1 MCRIP2 MCTP1 MDC1 MED16 MED23 MED4 MEPCE METTL25 METTL26 MFAP4 MFSD11 MGRN1
MICU2 MIDN MIR1302-3 MIR194-2HG MIR3143 MIR3188 MIR3190 MIR4674 MIR4727 MIR5087 MIR5695 MIR5696 MIR5708 MIR7-3 MIR7-3HG MIR7155 MIR7845 MIS18BP1 MKNK2 MMP17 MPDU1 MPDU1-AS1 MRPL21 MRPL34 MRPL40
MRPS15 MRPS18B MRPS31P5 MSH3 MT-RNR1 MT-TF MTDH MTF2 MTRES1 MTUS2 MYBBP1A MYBPH MYC MYEOV MYNN MYO5B NABP1 NADK NALT1 NAT14 NBPF26 NCALD NCAM2 NCBP3 NCDN
NCF4 NCLN NCOA3 NDRG1 NDST2 NDUFA11 NDUFAF3 NDUFC1 NDUFC2 NDUFC2-KCTD14 NDUFS7 NFE2L2 NFKBIA NLRX1 NME1 NME1-NME2 NME4 NMUR1 NOP53 NOP56 NOTCH1 NOTUM NOXA1 NPC1 NPM1
NR3C1 NSFL1C NSL1 NSMAF NSUN4 NUDT3 NUF2 NUFIP2 NUMBL NXF1 NYAP1 OARD1 OAZ1 OCSTAMP ODC1 OGT PABPC1 PABPC4 PARAIL PARN PARP1 PARP8 PARVG PCBP2 PCID2
PCTP PDCD10 PDCD6 PDE2A PDE2A-AS1 PDE4C PDE6D PEX3 PEX39 PHC3 PHF11 PHLDA1 PHLDA2 PHYHIP PI16 PIEZO1 PIGG PIGO PIGO-AS1 PIP4P2 PITPNC1 PKNOX2 PLAUR PLCH2 PLEKHG2
PLXDC1 PMEL POFUT3 POLD1 POLDIP3 POLG POLG-DT POLL POLR2C POLR2J4 POLR3E POLR3H POM121 PPA2 PPARD PPCDC PPEF1 PPP1R10 PPP1R15A PPP1R3B PPP2R2A PPP2R5C PPP6R1 PRDM10-DT PRDX1
PRKCB PRKCZ PRMT2IP PROK2 PRR27 PRRC2B PSCA PSMD9 PTAR1 PTEN PXK QKI RAB11FIP1 RAB14 RAB18 RAC2 RAD23A RAPGEF1 RAPGEF6 RBBP5 RC3H1 RC3H1-DT RCOR3 RDH5 REEP3
REPIN1 RERE RETNLB REV3L RGS3 RGS5 RHBDD3 RHEX RILP RING1 RIPK2 RMND1 RMP24P1 RN7SK RN7SL449P RN7SL824P RNA5SP19 RNASEH2B RNF139-DT RNF149 RNF170 RNF183 RNF186 RNF187 RNF220
RNF44 RNU11 RNU12 RNU2-2 RNU2-63P RNU4-1 RNU4-2 RNU4-71P RNU5A-1 RNU5B-1 RNU5D-1 RNU5E-1 RNU5E-4P RNU5E-6P RNU5F-1 RNU6-1 RNU6-1257P RNU6-9 RNU6ATAC RNU7-90P RNVU1-14 RNVU1-15 RNVU1-18 RNVU1-19 RNVU1-21
RNVU1-26 RNVU1-27 RNVU1-28 RNVU1-31 RNVU1-6 RPL12 RPL13A RPL18 RPL18P10 RPL24 RPL3 RPL30 RPL36 RPL36A RPL36A-HNRNPH2 RPL5 RPLP1 RPLP2P4 RPS12 RPS15A RPS16 RPS17 RPS2 RPS20 RPS26
RPS27 RPS4XP16 RPS7 RRP7BP RRS1 RRS1-DT RSRC2 RWDD3 RWDD3-DT S100A2 SACM1L SAMD4B SAP18 SARDH SAT1 SAT1-DT SBF2 SCAMP3 SCRIB SCRT1 SEC14L1 SEC24C SEMA4D SERINC5 SERPINB1
SERPINI1 SF3A1 SH3BP1 SH3BP2 SH3GL1 SH3TC1 SHANK1 SIGLEC6 SIRAL2 SIRT1 SIRT7 SKP1 SLC16A3 SLC1A5 SLC20A1 SLC27A1 SLC36A4 SLC37A2 SLC38A2 SLC39A3 SLC3A2 SLC48A1 SLC66A3 SLC67A1 SLC7A5
SLC7A6 SLC8A2 SLC9A1 SLC9D1 SMARCD2 SMCHD1 SMG1P3 SMURF2 SNAI1 SNAP25-AS1 SNHG1 SNHG12 SNHG17 SNHG19 SNHG5 SNHG7 SNHG8 SNORA13 SNORA16A SNORA24 SNORA57 SNORA78 SNORD101 SNORD12C SNORD25
SNORD26 SNORD27 SNORD43 SNORD54 SNORD60 SNRPB2 SNX18 SORBS3 SPECC1 SPECC1-DT SPHK2 SPIDR SPPL2A SPRED2 SPTAN1 SQSTM1 SRRM3 SRSF2 SRSF7 SSBP2 ST20 ST6GALNAC6 STAT1 STAU2 STING1
STK35 STT3B STX18 STX18-AS1 SUN2 SUPT20H SUPT4H1 SUPT5H SYCE2 SYNCRIP TAF1C TAF2 TAF4 TAFA2 TAGLN2 TARS3 TATDN3 TBC1D10A TBL3 TCEA1 TCF4 TCTN3 TDRD7 TEFM TET2
TFEB TFRC TGFBR2 TGOLN2 TIALD TIGD6 TIMM10B TIPARP TJP3 TLR9 TM7SF2 TM7SF3 TMCO4 TMEM123 TMEM175 TMEM184A TMEM221 TMEM223 TMEM230 TMEM242 TMEM267 TMEM41A TMEM50B TMSB4X TMX4
TNFAIP3 TNFRSF10A TNFRSF10A-DT TNFRSF10D TNFRSF11A TNFSF13B TNFSF9 TNRC6C TOB1 TOB1-AS1 TOB2 TOR1AIP1 TP73 TPI1 TRAF3IP2-AS1 TRAF7 TRAPPC5 TRDMT1 TRIM25 TRIM8 TRMO TRPC4AP TRPM2 TRPV3 TSPOAP1
TSPOAP1-AS1 TTC7A TTLL12 TUBA1B TUBA1C TUBB TUBB4B TXLNA TXNIP UBA2 UBAC2 UBB UBE2B UBE2D3 UBE2L5 UBE2S UBE3D UPF3A USE1 USP15 USP3 USP4 USP42 UTP4 UTP6
UVSSA UXS1 VANGL1 VARS1 VASP VPS13D VPS26C VPS28 VPS36 VPS37D VPS51 VPS9D1 VRK2 VSIR WDFY1 WDR1 WDR11 WDR11-DT WDR74 WWP1 YAP1 YAP1-DT YPEL3 YWHAZ Z93241.1
ZBP1 ZBTB35 ZBTB37 ZBTB4 ZC3H12A ZCCHC4 ZCWPW1 ZFAND2A ZFAND2A-DT ZFAS1 ZFP62 ZMIZ2 ZNF101 ZNF107 ZNF143 ZNF143-AS1 ZNF236-DT ZNF276 ZNF337 ZNF426 ZNF506 ZNF513 ZNF517 ZNF527 ZNF529
ZNF558 ZNF706 ZNF721 ZNF77 ZNF775 ZNF786 ZNF805 ZNF839 ZNF84 ZNF84-DT ZNF888 ZNFX1 ZSCAN31 ZSWIM9
